# MP_ABNORMAL_EXOCYTOSIS

Organism: Mus musculus
Source: MSigDB 2026.2.Mm, Mammalian Phenotype Ontology

any anomaly in the process of secretion by a cell that results in the release of intracellular molecules (e.g. hormones, matrix proteins) contained within a membrane-bounded vesicle

Members (46):
- Adora3 (adenosine A3 receptor)
- Ccr3 (C-C motif chemokine receptor 3)
- Clrn1 (clarin 1)
- Col13a1 (collagen, type XIII, alpha 1)
- Col17a1 (collagen, type XVII, alpha 1)
- Coro1a (coronin, actin binding protein 1A)
- Dusp1 (dual specificity phosphatase 1)
- Elovl4 (ELOVL fatty acid elongase 4)
- Fcgr3 (Fc receptor, IgG, low affinity III)
- Gab2 (growth factor receptor bound protein 2-associated protein 2)
- Gfi1 (growth factor independent 1 transcription repressor)
- Inpp5d (inositol polyphosphate-5-phosphatase D)
- Ip6k1 (inositol hexaphosphate kinase 1)
- Kit (Kit proto-oncogene receptor tyrosine kinase)
- Lat2 (linker for activation of T cells family, member 2)
- Lilrb4a (leukocyte immunoglobulin-like receptor, subfamily B, member 4A)
- Litaf (LPS-induced TN factor)
- Milr1 (mast cell immunoglobulin like receptor 1)
- Mir142 (microRNA 142)
- Mmp24 (matrix metallopeptidase 24)
- Mrgprb2 (MAS-related GPR, member B2)
- Ndst2 (N-deacetylase/N-sulfotransferase (heparan glucosaminyl) 2)
- Nf1 (neurofibromin 1)
- Orai2 (ORAI calcium release-activated calcium modulator 2)
- Ormdl3 (ORM1-like 3 (S. cerevisiae))
- Pak1 (p21 (RAC1) activated kinase 1)
- Pla2g3 (phospholipase A2, group III)
- Pla2g4a (phospholipase A2, group IVA (cytosolic, calcium-dependent))
- Ppfia3 (protein tyrosine phosphatase, receptor type, f polypeptide (PTPRF), interacting protein (liprin), alpha 3)
- Prf1 (perforin 1 (pore forming protein))
- Ptgdr (prostaglandin D receptor)
- Ptgds (prostaglandin D2 synthase (brain))
- Ptprc (protein tyrosine phosphatase receptor type C)
- Rab27a (RAB27A, member RAS oncogene family)
- Rhoh (ras homolog family member H)
- Setd1a (SET domain containing 1A)
- Slc12a2 (solute carrier family 12, member 2)
- Slc9a9 (solute carrier family 9 (sodium/hydrogen exchanger), member 9)
- Spred1 (sprouty protein with EVH-1 domain 1, related sequence)
- Stat1 (signal transducer and activator of transcription 1)
- Stim1 (stromal interaction molecule 1)
- Stx11 (syntaxin 11)
- Stx3 (syntaxin 3)
- Stxbp2 (syntaxin binding protein 2)
- Trib3 (tribbles pseudokinase 3)
- Vamp8 (vesicle-associated membrane protein 8)

Exact source: MP:0020848
